# symmetry

Organism: Homo sapiens
Source: Harmonizome dataset GeneRIF Biological Term Annotations
Set type: biological term
Association: gene-biological term associations from literature-supported statements describing functions of genes
Measurement: association by literature curation

Genes (18):
ST6GAL1 SLC6A4 CLIC2 FGF2 IGF1R FSCN1 TRIM5 PARP1 TP53 SLC11A2 SLC11A1 C7 XYLB TP63 CRP CHRNE TTC8 PLK4
